Organism: Rattus norvegicus
Source: Rat Genome Database disease ontology annotations
Evidence codes: ISO sequence orthology

Genes annotated directly (1):
- Rfx6 (regulatory factor X, 6): ISO from ClinVar PMID:25741868

Disease: Martinez-Frias Syndrome
Identifier: DOID:9006077
Synonyms: Diabetes, Neonatal, with Pancreatic Hypoplasia, Intestinal Atresia, and Gallbladder Aplasia or Hypoplasia; Pancreatic Hypoplasia, Intestinal Atresia, and Gallbladder Aplasia or Hypoplasia, with or without Tracheoesophageal Fistula
Parent terms: is a gallbladder disease; is a intestinal atresia; is a syndrome; is a Tracheoesophageal Fistula; is a diabetes mellitus
